Relations of Homo sapiens PPP1R27 in curated interaction databases, through Pathway Commons

PPP1R27 interacts with DDIT4L (IntAct/BioGRID) [PMID 32296183]; GCC1 (IntAct/BioGRID) [PMID 32296183]; KRT34 (IntAct/BioGRID) [PMID 32296183]; MVB12A (IntAct/BioGRID) [PMID 32296183]; NTAQ1 (IntAct/BioGRID) [PMID 32296183]; PPP1CA (IntAct/BioGRID) [PMID 19389623, 32296183]; PPP1CB (IntAct/BioGRID) [PMID 32296183]; RPL9 (IntAct/BioGRID) [PMID 32296183]; RPL9P7 (IntAct/BioGRID) [PMID 32296183]; RPL9P8 (IntAct/BioGRID) [PMID 32296183]; SMCP (IntAct/BioGRID) [PMID 32296183]; ZNF576 (IntAct) [PMID 32296183].